Organism: Homo sapiens
Source: Enrichr library DisGeNET
Set type: genes associated with a disease
Resource: https://www.disgenet.org

Genes (60):
ACAD8 F2RL1 MAGED4B SCTR ESR1 TMPO RARG ENPP3 ABCG8 EGFR SST KRAS ARL4C CLDN18 TRIP10 ROS1 ASPH SMAD4 LDLR CD44 SSTR2 MT-CO2 HMOX1 ANXA1 MUC1
CYP1A1 ERBIN ERBB2 CDKN2A ESR2 PTPN3 PTGS2 SULT1A1 DEPP1 MAGEA1 IDH2 NR1I2 SERPINA1 TP53 XRCC1 IL2 HSP90AA1 ENPP1 MARK2 CXCR2 GOPC LAT MAGED4 HOXB7 MGAT5
MAGEA3 ALPK1 APOE ETS1 TAS1R3 APOB CEBPB SLC52A1 SLC7A5 AKT1

Set: Bile duct carcinoma
